Organism: Xenopus laevis
Source: Alliance of Genome Resources disease annotations
Evidence codes: IEA electronic annotation

Associated genes (2):
- yrdc.L (yrdC N6-threonylcarbamoyltransferase domain containing L homeolog): implicated via orthology, IEA based on YRDC (Hsa)
- yrdc.S (yrdC N6-threonylcarbamoyltransferase domain containing S homeolog): implicated via orthology, IEA based on YRDC (Hsa)

Disease: Galloway-Mowat syndrome 10
A Galloway-Mowat syndrome characterized by onset of symptoms soon after birth that has material basis in homozygous or compound heterozygous mutation in the YRDC gene on chromosome 1p34.
Identifier: DOID:0061293
Synonyms: GAMOS10; YRDC-RELATED CONDITION
Parent terms: is a autosomal recessive disease; is a Galloway-Mowat syndrome
